Organism: Candida dubliniensis CD36
Source: Gene Ontology annotations
Aspect: molecular function
Evidence codes: IEA electronic annotation

Genes annotated directly (1):
- CD36_40320 (histone demethylase): enables, IEA

GO term: histone H3K4me/H3K4me2/H3K4me3 demethylase activity
Catalysis of the removal of a methyl group from a tri, a di or a monomethyl-lysine residue at position 4 of the histone H3 protein. This is a dioxygenase reaction that is dependent on Fe(II) and 2-oxoglutarate.
Identifier: GO:0034647
Synonyms: histone demethylase activity (H3-K4-me3 specific); histone demethylase activity (H3-trimethyl-K4 specific); histone H3-tri/di/monomethyl-lysine-4 demethylase activity
Parent terms: is a 2-oxoglutarate-dependent dioxygenase activity; is a histone H3K4 demethylase activity
